abnormal development of distal tubule
Xenopus laevis, Xenbase phenotype annotations

An abnormal development of the distal tubule.

Identifier: XPO:0132438

Genes whose perturbation gives this phenotype (2):
- invs.L (inversin L homeolog): morpholino injection PMID:21059920
- invs.S (inversin S homeolog): morpholino injection PMID:21059920
